# response to ammonium ion

Organism: Homo sapiens
Source: Harmonizome dataset GO Biological Process Annotations 2015
Set type: biological process

Any process that results in a change in state or activity of a cell or an organism (in terms of movement, secretion, enzyme production, gene expression, etc.) as a result of an ammonium ion stimulus. (Gene Ontology, GO_0060359)

Genes (60):
PPP1R9B, CRH, ADSS2, MDM2, CHRNB2, FOSB, NPFF, HDAC5, OPRM1, GABRB2, SNCG, DRD5, HRH1, SLC6A1, GABRB1, RELA, PRKCE, DRD3, HTR3A, GABRA1, SMPD1, EGR1, ADRA1B, DPYSL2, AOC1,
FOSL2, ABL1, CNR1, GABRB3, SLC6A3, PRKCG, HTR1B, EDNRA, GRIN1, AIF1, LRRK2, SLC34A1, EN1, DRD4, SRR, HDAC2, TAC1, ADA, ASS1, GNAO1, HNMT, OXTR, SLC18A2, CRHBP, GABRG2,
PEA15, TACR3, PPP5C, OXT, PTK2B, PRKN, DIAPH1, DRD2, TACR1, PPP2R2A

Link: http://amigo.geneontology.org/amigo/term/GO:0060359
